GO term: pre-mRNA branch point binding
Species: Xenopus laevis
Database: Gene Ontology annotations
Description: Binding to a pre-mRNA branch point sequence, located upstream of the 3' splice site.
Identifier: GO:0045131
Parent terms: is a pre-mRNA binding
Aspect: molecular function
Evidence codes: IEA electronic annotation

Genes annotated directly (1):
- sf1.S (splicing factor 1 S homeolog): enables, IEA
